GOBP_OLFACTORY_LOBE_DEVELOPMENT
Homo sapiens, MSigDB 2026.2.Hs, GO biological process

olfactory lobe development

Exact source: GO:0021988

Members (21):
SKI, OGDH, SALL3, ID2, SEMA3A, ERBB4, ZIC1, ROBO1, GSX2, EFNA2, FUT1, KIF14, ATP1A2, CSF1R, AGTPBP1, WNT5A, SLIT2, ZIC3, SALL1, LRRK2, ROBO2
